# SOX11 (SRY-box transcription factor 11)

Organism: Homo sapiens
Source: ChEA3, ARCHS4 co-expression library
Content: the 300 genes whose expression follows the factor's most closely across public RNA-seq samples

Co-expressed genes (300):
SOX4 MLLT11 TUBA1A NREP MAP1B STMN1 FNBP1L FOXG1 MARCHF6 ELAVL4 GSTA4 TTC3 DCX TMSB15A DCC CRMP1 ATAT1 TUBB3 NFIA TAGLN3 NFIB DPYSL2 PTBP2 TRIM36 TUBB2B
MAP2 HDAC2 RUNX1T1 CXADR FZD3 PAK5 ST8SIA2 WSB1 MARCKS DLX2 DPYSL5 PGAP1 RUFY3 BCL11A TCF4 JPT1 CEP170 NHSL1 KIAA0408 KLHL7 ZNF286A ZC2HC1A WNK3 ZNF286B RCN2
DLX5 PFN2 TMEM169 GDAP1L1 RBFOX2 TIA1 INA PCDHB2 MAGED4B ADD2 GNG2 POU3F3 CDH2 GDAP1 ACVR2A PHF21B ENAH CBX5 RO60 DLX1 ZNF300 CSRNP3 MSANTD3-TMEFF1 NOVA1 SKIDA1
TCEAL7 AUTS2 EPHA5 DAAM1 STMN2 ST6GAL2 CCDC112 DYNC1I2 SKA2 TP53BP1 ZFHX4 RTN1 SSBP2 ZNF292 ZNF738 SUGT1 POU3F4 SRP9 CHD7 ELAVL2 TMEM35A MAPK10 DLX6 TRIM2 JAKMIP2
NOL4L BRD3 MAPK8 KIDINS220 LRRC49 MAP6 ZNF532 CRB1 SANBR ZNF536 BTF3L4 DRAXIN ASXL3 RND3 MORN4 UBE2E3 HSDL1 LRCH2 FAM110B POU3F2 NCAM1 MYT1L RUFY2 ZNF254 ARRDC3
MACROH2A2 TULP4 YWHAQ ZNF91 PIK3R3 KDM5B DPYSL4 FAM117B LCOR BAZ2B GRIA1 HNRNPH1 MYEF2 ETNK1 PKIA LRRC40 SLCO5A1 EPHA3 CTNNA2 CD200 MAGED4 MPPED2 TMSB15B ROBO2 PJA1
NOVA2 IFT81 PAFAH1B3 SVBP NUDT3 STOX2 MORF4L1 ZNF608 PTPRD H3-3A FXYD6 VN1R76P NKAIN1 STMN4 DISP3 ZNF84 GPC2 ARK2C CLASP2 FSD1L SCN3A CCDC88A EFR3B CADM1 FEZ1
ZNF253 REEP1 NUDT11 ACTL6B BICD1 CDK5R1 ZNF737 BLCAP GNG3 ATCAY RSPRY1 EPHA4 CNTNAP2 BCL11B MYT1 AKAP9 VBP1 KLHL23 CCDC90B KLHL28 ZNF260 PHF6 TUBB2A MN1 ZNF708
KBTBD6 SMARCE1 TCAF1 ABI2 MARK1 CNR1 MAGED1 KIF21A HUNK UBE2Q2P2 PAK3 HSF2 ST18 NRXN3 SCRT2 IGDCC4 GPRASP3 DDAH2 GPR137C ZC4H2 CCSER1 MTCL3 HSBP1 IL17RD ADNP
TUT4 ZNF195 NUDT10 USP11 ELOVL6 UCHL1 SRGAP3 SMIM18 H2BW2 EXOC5 MAGEL2 MAP3K13 ZFAND6 AASDHPPT KLF7 LNPK XPR1 CRYZL1 ROBO1 TCF12 CCNJ VEZT PDS5B CELF5 NKX2-1
ATRX KIAA1549 FEZF1 EIF1B NHLH1 ERV3-1 SLC17A6 SENP7 NBEA TUBB CXXC4 TERF2IP TRIM13 FGF13 PCBP4 GPM6A SGCB SNAPC3 PGM2L1 TENM4 NIPSNAP1 TIAM2 ZNF117 NYAP2 SRSF6
PPFIA2 ZNF43 WDR1 PTPRO SOX5 ZNF677 HMGCS1 KIFAP3 RPAIN SLC16A14 ARX TOX3 HECW1 DNAJC18 ZNF429 SYT14 PDZRN4 CEP95 ATL1 TUBAP2 ZFP37 ZNF627 MKRN3 ARL4D ANXA11
